iModulon: HypR iModulon
Species: Pseudomonas aeruginosa PAO1
Database: iModulonDB, dataset precise411
Regulator: HypR
Function: Redox-sensing
Category: Amino Acid and Nucleotide Biosynthesis
Overlap with the known regulon: precision 100%, recall 82%
Method: independent component analysis of an RNA expression compendium
Expression variance explained: 0.22%

Member genes:
- PA1253: semialdehyde dehydrogenase [Energy production and conversion]
- PA1254: dihydrodipicolinate synthetase [Amino acid transport and metabolism]
- PA1255: trans-3-hydroxy-L-proline dehydratase [Amino acid transport and metabolism]
- PA1256: amino acid ABC transporter ATP binding protein [Amino acid transport and metabolism]
- PA1257: amino acid ABC transporter permease [Amino acid transport and metabolism]
- PA1258: ABC transporter permease [Amino acid transport and metabolism]
- PA1259: hypothetical protein [Function unknown]
- PA1260: amino acid ABC transporter substrate-binding protein [Amino acid transport and metabolism]
- PA1268: 4-hydroxyproline 2-epimerase [Amino acid transport and metabolism]
